Organism: Homo sapiens
Source: Harmonizome dataset GeneSigDB Published Gene Signatures
Set type: PubMedID
Association: gene-PubMedID associations by PubMedID of publication reporting gene signature
Measurement: association by data aggregation

Genes (55):
- ADCY9 (adenylate cyclase 9)
- ADRB2 (adrenoceptor beta 2)
- AICDA (activation induced cytidine deaminase)
- ARHGEF12 (Rho guanine nucleotide exchange factor 12)
- CADM1 (cell adhesion molecule 1)
- CCL22 (C-C motif chemokine ligand 22)
- CCL28 (C-C motif chemokine ligand 28)
- CCL5 (C-C motif chemokine ligand 5)
- CCR3 (C-C motif chemokine receptor 3)
- CD86 (CD86 molecule)
- CX3CR1 (C-X3-C motif chemokine receptor 1)
- CXCL10 (C-X-C motif chemokine ligand 10)
- FBXO16 (F-box protein 16)
- GAS2L1 (growth arrest specific 2 like 1)
- GNLY (granulysin)
- GPR160 (G protein-coupled receptor 160)
- GPR27 (G protein-coupled receptor 27)
- HLA-DMA (major histocompatibility complex, class II, DM alpha)
- HLA-DMB (major histocompatibility complex, class II, DM beta)
- HLA-DPA1 (major histocompatibility complex, class II, DP alpha 1)
- HLA-DQA2 (major histocompatibility complex, class II, DQ alpha 2)
- HLA-DQB1 (major histocompatibility complex, class II, DQ beta 1)
- HLA-DRA (major histocompatibility complex, class II, DR alpha)
- HLA-DRB1 (major histocompatibility complex, class II, DR beta 1)
- HLA-DRB5 (major histocompatibility complex, class II, DR beta 5)
- IGFBP3 (insulin like growth factor binding protein 3)
- IGHV1-69 (immunoglobulin heavy variable 1-69)
- IGKV1D-17 (immunoglobulin kappa variable 1D-17)
- IGLC2 (immunoglobulin lambda constant 2)
- IL17RB (interleukin 17 receptor B)
- IL3RA (interleukin 3 receptor subunit alpha)
- IL6R (interleukin 6 receptor)
- IL7 (interleukin 7)
- ISG20 (interferon stimulated exonuclease gene 20)
- KIF5C (kinesin family member 5C)
- MXI1 (MAX interactor 1, dimerization protein)
- MYBL1 (MYB proto-oncogene like 1)
- NKG7 (natural killer cell granule protein 7)
- PDGFD (platelet derived growth factor D)
- PLXND1 (plexin D1)
- PRF1 (perforin 1)
- PRKCE (protein kinase C epsilon)
- PROK2 (prokineticin 2)
- PTCH1 (patched 1)
- PTPRM (protein tyrosine phosphatase receptor type M)
- RNASE4 (ribonuclease A family member 4)
- RNASE6 (ribonuclease A family member 6)
- S1PR5 (sphingosine-1-phosphate receptor 5)
- TCF4 (transcription factor 4)
- TGFBR3 (transforming growth factor beta receptor 3)
- TRERF1 (transcriptional regulating factor 1)
- TSPO (translocator protein)
- WWOX (WW domain containing oxidoreductase)
- ZEB2 (zinc finger E-box binding homeobox 2)
- ZSCAN26 (zinc finger and SCAN domain containing 26)

Gene list: 20067540-Table4
Study: PMID:20067540
Link: http://genesigdb.org/genesigdb/signaturedetail.jsp?signatureId=20067540-Table4
